# Cebpd (CCAAT/enhancer binding protein delta) (part 1 of 2)

Organism: Mus musculus
Source: TFLink, small- and large-scale evidence

Targets (4760):
1700020L13Rik, 1810010H24Rik, 1810024B03Rik, 2010315B03Rik, 2310022A10Rik, 2310034G01Rik, 2410002F23Rik, 2610008E11Rik, 2610021A01Rik, 2610318N02Rik, 2700049A03Rik, 2810408A11Rik, 3300002I08Rik, 4930507D05Rik, 4930519G04Rik, 4930544D05Rik, 4930550C14Rik, 4930558K02Rik, 4931422A03Rik, 4933406P04Rik, 4933415A04Rik, 4933416I08Rik, 4933424G06Rik, 5930422O12Rik, 6030452D12Rik,
6430548M08Rik, 6430550D23Rik, 9130008F23Rik, 9130213A22Rik, 9130230L23Rik, 9430069I07Rik, 9930022D16Rik, 9930111J21Rik1, 9930111J21Rik2, A330017A19Rik, A630023A22Rik, A730049H05Rik, A730061H03Rik, A930003A15Rik, Aaas, Aacs, Aak1, Aamp, Aar2, Aars1, Aasdh, Aasdhppt, AB124611, Abca1, Abca6,
Abca8a, Abca8b, Abcb1a, Abcb1b, Abcb8, Abcc10, Abcc2, Abcc3, Abcc5, Abcd1, Abcd2, Abcd3, Abcf2, Abhd10, Abhd11, Abhd12, Abhd15, Abhd17a, Abhd18, Abhd3, Abhd4, Abhd5, Abi1, Ablim1, Abraxas1,
Abtb1, Acaa1a, Acaa2, Acaca, Acad11, Acad9, Acadl, Acadsb, Acat2, Acat3, Acbd4, Acbd6, Accs, Acer3, Acin1, Ackr3, Acod1, Acot1, Acot2, Acot4, Acot7, Acot8, Acox3, Acp2, Acp6,
Acsl1, Acss2, Actb, Actg1, Actn1, Actn3, Actr1b, Actr2, Actr3, Actr6, Acvr2b, Adam15, Adamts1, Adamts10, Adamts5, Adamts6, Adar, Adck1, Adck5, Adcy10, Adcy7, Adcy8, Add3, Adgb, Adgre1,
Adgre4, Adh5, Adhfe1, Adipor1, Adipor2, Adnp, Ado, Adora3, Adprm, Adss1, Aebp2, Afap1, Aff1, Afg2a, Afg3l2, Afmid, Aftph, Agbl5, Agfg1, Agfg2, Agmo, Ago1, Ago3, Agpat2, Agpat5,
Agrn, Agrp, Agtpbp1, Agtrap, Agxt, Ahctf1, Ahcyl2, Ahi1, Ahrr, AI987944, Aicda, Aif1, Aifm2, Aig1, Aim2, Aip, Aire, Ak4, Akap10, Akap13, Akap7, Akap8, Akirin2, Aknad1, Akr1b1,
Akr1b8, Akr1c14, Akr1c18, Akr1d1, Akt1, Akt1s1, Akt2, Aktip, Aldh18a1, Aldh1b1, Aldh2, Aldh3a2, Aldh4a1, Aldh9a1, Aldoa, Alg1, Alg11, Alg13, Alg5, Alg8, Alg9, Alkbh3, Alkbh5, Alox5ap, Aloxe3,
Alyref2, Ambp, Amd1, Amdhd2, Ampd2, Ampd3, Amy1, Amz1, Amz2, Anapc1, Anapc15, Anapc16, Anapc2, Anapc5, Ang, Angpt1, Angptl2, Angptl3, Angptl8, Ank2, Ankef1, Ankfy1, Ankhd1, Ankle2, Ankmy1,
Ankrd13d, Ankrd16, Ankrd22, Ankrd24, Ankrd37, Ankrd40, Anks3, Ankub1, Ankzf1, Anp32a, Antxr1, Antxr2, Anxa1, Anxa2, Anxa3, Aoah, Aox1, Ap1b1, Ap1g1, Ap2b1, Ap2m1, Ap3d1, Ap3m1, Ap3s2, Ap4e1,
Ap5s1, Ap5z1, Apba3, Apbb1ip, Apbb2, Apbb3, Apc, Aplp2, Apmap, Apobec1, Apobec3, Apobr, Apon, Apool, Appl1, Appl2, Aprt, Aqp9, Aqr, Arap1, Arb2a, Arf2, Arfgap1, Arfip1, Arfip2,
Arhgap1, Arhgap10, Arhgap11a, Arhgap12, Arhgap15, Arhgap18, Arhgap22, Arhgap23, Arhgap24, Arhgap25, Arhgap26, Arhgap30, Arhgap35, Arhgap45, Arhgap9, Arhgdib, Arhgef1, Arhgef10l, Arhgef19, Arhgef2, Arhgef25, Arhgef37, Arhgef4, Arid1a, Arid1b,
Arid3b, Arid4a, Arid4b, Arid5a, Arid5b, Arih2, Ark2c, Arl1, Arl11, Arl14ep, Arl5c, Arl6ip4, Arl6ip5, Arl6ip6, Armc1, Armc2, Armc7, Armc8, Armcx5, Armh1, Arpc2, Arpc4, Arpin, Arrb1, Arrb2,
Arrdc2, Arrdc3, Art3, Asap1, Asb1, Asb3, Asb4, Asb7, Ascc1, Asf1b, Asgr2, Ash1l, Asic5, Asl, Asns, Asnsd1, Asph, Aspscr1, Aste1, Atad2, Atat1, Atf1, Atf3, Atf5, Atf6,
Atf7, Atf7ip, Atg10, Atg14, Atg16l1, Atg2a, Atg2b, Atg3, Atg7, Atg9a, Atl3, Atosa, Atosb, Atox1, Atp10a, Atp10d, Atp12a, Atp13a3, Atp1a3, Atp1b3, Atp2b4, Atp2c1, Atp5f1a, Atp5mg, Atp5pd,
Atp5pf, Atp6v0a1, Atp6v0c, Atp6v1a, Atp6v1b2, Atp6v1e1, Atp6v1f, Atp6v1g1, Atp6v1g2, Atp7a, Atp7b, Atp8a1, Atp8b2, Atp8b4, Atp9b, Atrnl1, Atxn1, Atxn2, Atxn2l, Atxn7l1, Atxn7l3b, AU040320, Aup1, Aven, Axdnd1,
Axl, Azin1, B230217C12Rik, B230307C23Rik, B2m, B3galnt2, B4galnt1, B4galt1, B4galt5, B4gat1, B9d2, Baalc, Baat, Babam1, Babam2, Bacc1, Baiap2, Banf1, Bank1, Banp, Bap1, Batf3, Baz1a, Baz1b, BB014433,
Bbc3, Bbs1, Bbs5, Bbs9, BC024978, BC049762, Bcap31, Bcas3, Bcat1, Bcl10, Bcl11a, Bcl2a1b, Bcl2a1c, Bcl2a1d, Bcl2l1, Bcl2l15, Bcl3, Bclaf1, Bcorl1, Bcr, Bcs1l, Bdh2, Bdkrb1, Bdnf, Becn1,
Bend6, Best1, Bet1l, Bhlhe40, Bicc1, Bin1, Birc3, Birc6, Bivm, Blcap, Blm, Blmh, Blnk, Bloc1s2, Bloc1s4, Bloc1s6, Bltp1, Bltp3a, Blvra, Blvrb, Blzf1, Bmf, Bmi1, Bmp2k, Bms1,
Bmx, Bnc2, Bnip2, Bnip3, Bnip3l, Bola2, Bop1, Borcs6, Borcs7, Borcs8, Bpgm, Bpifc, Bpnt1, Bpnt2, Brap, Brca1, Brd10, Brd2, Brd4, Brf2, Bri3, Brox, Brpf1, Bst2, Btaf1,
Btbd1, Btbd19, Btf3l4, Btg1, Btg2, Btla, Btn1a1, Btnl9, Bub1b, Bub3, Bud23, Bud31, C130050O18Rik, C1galt1, C1ra, C1rl, C1s1, C2cd2, C2cd2l, C2cd3, C2cd5, C3, C3ar1, C5ar1, C5ar2,
Ca13, Caap1, Cabyr, Cacna1a, Cacna1g, Cacna2d1, Cacnb1, Cacnb3, Cactin, Cacul1, Cacybp, Cage1, Calcrl, Cald1, Calhm5, Calhm6, Calm1, Calm2, Calm3, Calr, Calr3, Camk2b, Camk2d, Camkk2, Camkmt,
Camp, Camsap1, Camta1, Camta2, Canx, Capn10, Capns1, Caprin1, Caprin2, Capza2, Capzb, Card14, Card9, Carinh, Cars1, Casc3, Cask, Casp1, Casp12, Casp3, Casp4, Cass4, Cast, Castor1, Castor2,
Cat, Catsperg1, Cavin2, Cavin3, Cbfb, Cbl, Cbx5, Cbx7, Cbx8, Ccdc102a, Ccdc134, Ccdc146, Ccdc15, Ccdc162, Ccdc17, Ccdc170, Ccdc174, Ccdc18, Ccdc180, Ccdc186, Ccdc191, Ccdc22, Ccdc28a, Ccdc38, Ccdc47,
Ccdc50, Ccdc51, Ccdc57, Ccdc59, Ccdc62, Ccdc71, Ccdc73, Ccdc77, Ccdc85b, Ccdc86, Ccdc9, Ccdc97, Ccdc9b, Cchcr1, Ccl12, Ccl2, Ccl24, Ccl3, Ccl4, Ccl5, Ccl6, Ccl7, Ccl9, Ccm2, Ccnd2,
Ccnd3, Ccnf, Ccng2, Ccnh, Ccni, Ccnl1, Ccnt1, Ccnt2, Ccny, Ccp110, Ccr1, Ccr10, Ccr2, Ccr5, Ccrl2, Ccsap, Ccser2, Cct2, Cct4, Cct6b, Ccz1, Cd109, Cd14, Cd180, Cd1d1,
Cd200r4, Cd226, Cd244a, Cd2bp2, Cd300a, Cd300lb, Cd300ld, Cd300ld3, Cd300lf, Cd302, Cd320, Cd33, Cd36, Cd40, Cd44, Cd47, Cd5, Cd53, Cd68, Cd69, Cd74, Cd80, Cdc123, Cdc14a, Cdc16,
Cdc25b, Cdc26, Cdc37l1, Cdc40, Cdc42bpa, Cdc42ep4, Cdc42se1, Cdc6, Cdc73, Cdip1, Cdk1, Cdk11b, Cdk13, Cdk14, Cdk17, Cdk19, Cdk20, Cdk2ap2, Cdk4, Cdk5rap1, Cdk5rap3, Cdk6, Cdkl3, Cdkl4, Cdkn1b,
Cdkn2aip, Cdkn2d, Cdnf, Cdt1, Cdv3, Cdyl, Cebpa, Cebpd, Cebpg, Cebpz, Cebpzos, Celf1, Celsr3, Cenatac, Cenpa, Cenpk, Cenpl, Cenpo, Cenpp, Cep120, Cep295, Cep41, Cep55, Cep57, Cep63,
Cep72, Cep85, Cep95, Cer1, Cerkl, Cers2, Cers5, Cers6, Cert1, Cetn4, Cfap119, Cfap210, Cfap251, Cfap298, Cfap45, Cfap54, Cfap57, Cfap58, Cfap61, Cfap97, Cfb, Cfh, Cflar, Cfp, Chac1,
Chaf1b, Chchd1, Chchd2, Chchd7, Chd1, Chd2, Chek1, Chek2, Cherp, Chi3l1, Chid1, Chit1, Chka, Chmp4b, Chmp7, Chordc1, Chpt1, Chrne, Chst11, Chst7, Chsy3, Chtop, Ciao1, Ciao2a, Ciao2b,
Ciapin1, Ciart, Cic, Cinp, Cipc, Cirbp, Cish, Cit, Cited2, Ckap2, Ckap2l, Cks1b, Cks2, Clcc1, Clcf1, Clcn3, Clcn6, Clcn7, Cldn10, Cldn12, Cldn23, Clec12a, Clec14a, Clec16a, Clec2d,
Clec4a1, Clec4a2, Clec4a3, Clec4d, Clec4e, Clec4n, Clec5a, Clec7a, Clhc1, Clic1, Clic4, Clip2, Clk3, Clk4, Cln3, Cln5, Clns1a, Clock, Clp1, Clpb, Clptm1, Clptm1l, Cltc, Cluh, Clybl,
Cmip, Cmklr1, Cmpk2, Cmtm6, Cnbp, Cndp2, Cnep1r1, Cnih4, Cnksr3, Cnn3, Cnnm2, Cnot1, Cnot10, Cnot12, Cnot2, Cnot6, Cnot8, Cnot9, Cnppd1, Cnpy3, Cnpy4, Cnst, Cntnap1, Cntrl, Cntrob,
Coasy, Cog4, Cog5, Col15a1, Col1a1, Col1a2, Col27a1, Col3a1, Col4a2, Col5a1, Col6a1, Colgalt1, Commd1, Commd4, Copg1, Cops2, Cops3, Coq10b, Coq2, Coq4, Coq5, Coq6, Coq8b, Coro2a, Cotl1,
Cox15, Cox17, Cox19, Cox5a, Cox6a1, Cox7a2, Cp, Cpeb3, Cped1, Cpne9, Cpped1, Cpsf1, Cpsf2, Cpsf4, Cracdl, Cracr2b, Crat, Crcp, Creb3, Creb3l1, Creb3l2, Creb5, Crebrf, Crebzf, Creg1,
Creg2, Creld1, Cript, Crispld2, Crlf2, Crtc3, Cry2, Cryge, Cryz, Csf1, Csf1r, Csf2ra, Csf2rb, Csf2rb2, Csf3, Csf3r, Csl, Csnk1d, Csnk1g1, Csnk1g2, Csnk2b, Cspg4b, Csrnp2, Csrp2, Cst3,
Cst7, Cstf2t, Ctbp2, Ctc1, Ctdsp1, Ctdsp2, Ctdspl2, Cth, Ctla2b, Ctnna3, Ctnnb1, Ctnnbl1, Ctnnd1, Ctps2, Ctr9, Ctsc, Ctsd, Ctsh, Ctsl, Ctsz, Ctu1, Ctxnd1, Cuedc1, Cul2, Cul3,
Cul4a, Cutc, Cwc15, Cwc25, Cwc27, Cwf19l2, Cx3cr1, Cxcl10, Cxcl11, Cxcl14, Cxcl2, Cyb561, Cyb5d1, Cyb5d2, Cyb5r1, Cyb5r4, Cyba, Cybb, Cybc1, Cycs, Cyhr1, Cyp24a1, Cyp27a1, Cyp2ab1, Cyp39a1,
Cyp4v3, Cyp51, Cyrib, Cysltr1, Cystm1, Cyth1, Cyth2, Cytip, D16Ertd472e, D2hgdh, D5Ertd579e, Dact3, Dad1, Dalrd3, Dap, Dap3, Dapk3, Dapp1, Dars2, Daxx, Dbi, Dbnl, Dbp, Dbr1, Dbt,
Dcaf11, Dcaf6, Dcakd, Dck, Dclk1, Dclre1c, Dcn, Dcp1a, Dcph1, Dctn5, Dcun1d1, Dcun1d2, Dcun1d3, Dcun1d4, Dcun1d5, Dda1, Ddb2, Ddc, Ddhd1, Ddias, Ddit3, Ddit4, Ddx10, Ddx17, Ddx19a,
Ddx19b, Ddx24, Ddx25, Ddx28, Ddx39b, Ddx3x, Ddx42, Ddx55, Ddx56, Dedd, Dedd2, Degs1, Dennd1b, Dennd2d, Dennd4a, Denr, Depdc1b, Depdc5, Dera, Derl1, Desi1, Desi2, Dgat1, Dgcr2, Dgkg,
Dgkz, Dglucy, Dhcr7, Dhdh, Dhodh, Dhps, Dhrs3, Dhrs7, Dhrs7b, Dhrs9, Dhx15, Dhx33, Dhx35, Dhx38, Dhx40, Dhx58, Diaph2, Dido1, Dip2a, Disp1, Dld, Dlec1, Dlg4, Dlgap4, Dlgap5,
Dlx1, Dlx4, Dmac1, Dmap1, Dmkn, Dmwd, Dmxl2, Dnaaf4, Dnaaf5, Dnai1, Dnai3, Dnai7, Dnaja1, Dnaja3, Dnajb4, Dnajb6, Dnajb9, Dnajc16, Dnajc19, Dnajc2, Dnajc24, Dnajc27, Dnajc28, Dnajc30, Dnal1,
Dnal4, Dnali1, Dnlz, Dnmt3l, Dnpep, Dnttip2, Dock1, Dock10, Dock11, Dock3, Dok2, Dok3, Dolpp1, Dop1a, Dop1b, Dot1l, Dpagt1, Dpep2, Dpf3, Dph1, Dph5, Dpp3, Dpp7, Dpp9, Dpt,
Dpy19l1, Dpy19l4, Dram1, Dram2, Drc10, Drc8, Drg2, Dse, Dsn1, Dtnb, Dtwd1, Dtx3, Dtx4, Dtymk, Dus1l, Dus4l, Dusp1, Dusp11, Dusp16, Dusp18, Dusp2, Dusp23, Dusp3, Dvl2, Dync1li1,
Dynlt2b, Dynlt4, Dyrk1a, Dyrk1b, E030018B13Rik, E2f2, E2f4, E2f8, E4f1, Eaf1, Eaf2, Ears2, Ebag9, Ebi3, Ebna1bp2, Ecd, Ech1, Echdc3, Echs1, Ecpas, Edc4, Edem2, Eef1a1, Eef1akmt1, Eef1akmt2,
Eef1b2, Eef1e1, Eef1g, Eef2kmt, Eeig2, Efcab14, Efcab9, Efemp2, Efr3a, Egf, Egln2, Egr4, Ehd1, Ehd4, Ehf, Eid2b, Eif1, Eif1ad, Eif1b, Eif2a, Eif2b1, Eif2b2, Eif2b3, Eif2d, Eif2s2,
Eif3d, Eif3e, Eif3f, Eif3h, Eif3j1, Eif3k, Eif3m, Eif4a1, Eif4a2, Eif4b, Eif4e, Eif4e2, Eif4e3, Eif4g1, Eif4g2, Eif5a, Eif5b, Elapor2, Elk3, Elmo1, Elmo2, Elmod2, Elmod3, Eloa, Elovl5,
Elp1, Elp3, Elp4, Elp6, Emc1, Emc2, Emc6, Emd, Emg1, Emilin2, Eml2, Eml3, Eml6, Emp1, Emp3, Emx2, Enah, Enc1, Endov, Eng, Enkd1, Enkur, Eno1, Enpp2, Enthd1,
Entpd7, Entrep3, Eogt, Ep300, Ep400, Epb41, Epb41l4b, Epg5, Epha7, Epn1, Epo, Eprs1, Eps15l1, Eps8, Eral1, Erap1, Erc1, Ercc6l, Ergic1, Ergic3, Eri2, Erich1, Erlec1, Erlin1, Erlin2,
Ero1a, Erp44, Esco2, Esd, Esrra, Ess2, Esyt1, Esyt2, Etf1, Etfbkmt, Etfrf1, Ets1, Etv1, Etv3, Etv5, Etv6, Evi2a, Evi2b, Evi5, Evi5l, Exd1, Exoc2, Exoc3, Exoc5, Exosc10,
Exosc8, Exosc9, Ext1, Extl2, Eya1, Eya3, Ezr, F10, F3, F8a, Fabp4, Fads2, Faf1, Fahd2a, Fam107b, Fam110a, Fam135b, Fam149b, Fam161a, Fam161b, Fam168a, Fam168b, Fam169b, Fam171a1, Fam174c,
Fam185a, Fam193a, Fam219a, Fam227b, Fam229b, Fam234a, Fam43a, Fam53a, Fam53b, Fam53c, Fam72a, Fam76a, Fam76b, Fam78a, Fam8a1, Fancb, Fancl, Fas, Fasn, Fbh1, Fblim1, Fbp2, Fbxl3, Fbxl4, Fbxl9,
Fbxo2, Fbxo3, Fbxo30, Fbxo32, Fbxo36, Fbxo4, Fbxo42, Fbxo44, Fbxo48, Fbxw2, Fbxw7, Fcf1, Fcgr1, Fcgr2b, Fcgr3, Fcgrt, Fcor, Fcrl5, Fdps, Fdxacb1, Fdxr, Fem1a, Fem1b, Fen1, Fer1l5,
Fes, Fez2, Ffar4, Fgd3, Fgd4, Fgfr2, Fggy, Fgl2, Fgr, Fhad1, Fibin, Fibp, Fip1l1, Fkbp15, Fkbp1a, Fkbp3, Fkbp7, Fkbp9, Fktn, Fli1, Flna, Flot1, Flrt3, Flt3l, Flvcr2,
Fmc1, Fmn1, Fmo2, Fn1, Fnbp4, Fndc3a, Fndc7, Fnip1, Fnip2, Focad, Fos, Fosb, Fosl1, Foxf2, Foxj3, Foxm1, Foxn2, Foxo1, Foxp1, Foxred2, Foxs1, Fpgs, Fpr1, Fpr2, Fpr3,
Fra10ac1, Frat1, Frat2, Frg1, Frg2f1, Frmd4a, Frmd4b, Frmd6, Frs3, Fry, Fscn1, Fst, Fstl1, Fstl3, Fth1, Ftl1, Fto, Ftsj1, Ftsj3, Fubp1, Fuca1, Furin, Fus, Fut7, Fv1,
Fxn, Fxr2, Fyb1, Fyn, Fyttd1, Fzd2, Fzd4, Fzd7, G2e3, G3bp1, Gaa, Gabarap, Gabpa, Gabpb1, Gadd45a, Gadd45b, Gadd45g, Galk2, Galnt11, Galnt3, Galnt7, Galnt9, Galntl5, Gan, Ganab,
Gapdh, Garin1b, Gars1, Gas1, Gas2, Gas7, Gata2, Gatc, Gba1, Gbp11, Gbp2, Gbp4, Gbp5, Gbp6, Gbp7, Gbp8, Gbp9, Gcc1, Gcdh, Gch1, Gckr, Gcn1, Gcnt1, Gcnt2, Gcnt4,
Gda, Gdap1, Gdap2, Gdf9, Gdi2, Gdpd2, Gemin8, Get4, Gfer, Gfm2, Gfod2, Gfpt1, Ggnbp1, Ggnbp2, Ggps1, Ggta1, Gid8, Gin1, Gins1, Gins4, Gipc2, Git2, Gjb4, Gla, Glg1,
Glipr1, Glipr2, Glis3, Glrp1, Glrx, Gls, Glul, Gm10160, Gm10306, Gm10309, Gm10384, Gm10604, Gm10642, Gm10699, Gm10754, Gm10961, Gm11042, Gm1110, Gm11146, Gm11175, Gm12353, Gm13090, Gm14548, Gm15737, Gm16181,
Gm16253, Gm17268, Gm17555, Gm20390, Gm20403, Gm20449, Gm20458, Gm20518, Gm20661, Gm20695, Gm20696, Gm2174, Gm21969, Gm21974, Gm26920, Gm26938, Gm28047, Gm28557, Gm29094, Gm29394, Gm29427, Gm42791, Gm43302, Gm43552, Gm44503,
Gm4861, Gm49342, Gm5150, Gm527, Gm5444, Gm5447, Gm5475, Gm5617, Gm7008, Gm826, Gm8369, Gm9936, Gmds, Gmfb, Gmfg, Gmpr2, Gnao1, Gnas, Gnb2, Gng7, Gnl1, Gnl2, Gnl3, Gnl3l, Golga2,
Golga3, Golgb1, Golph3l, Gopc, Gorab, Gosr1, Gosr2, Got1, Got2, Gpaa1, Gpalpp1, Gpank1, Gpat3, Gpat4, Gpatch2l, Gpatch3, Gpatch8, Gpbp1, Gpbp1l1, Gpd1l, Gpn2, Gpnmb, Gpr137c, Gpr149, Gpr155,
Gpr157, Gpr18, Gpr34, Gpr35, Gpr65, Gpr84, Gpr85, Gprasp1, Gprc5a, Gprc5d, Gprin3, Gpsm1, Gpsm3, Gpt2, Gpx1, Gramd1a, Gramd1b, Gramd4, Grap, Grb2, Grcc10, Gripap1, Grk3, Grk5, Grk6,
Grm8, Grn, Gsap, Gsk3a, Gsk3b, Gskip, Gspt1, Gsr, Gss, Gstcd, Gstm4, Gsto1, Gstp3, Gstt1, Gtf2a1, Gtf2a2, Gtf2e1, Gtf2e2, Gtf2f1, Gtf2h3, Gtf2h4, Gtf2i, Gtf3c3, Gtf3c6, Gtpbp1,
Gtpbp10, Gtpbp2, Gtpbp3, Gtpbp4, Guk1, Gusb, Gvin1, Gxylt1, Gyg1, Gys1, Gys2, H1f8, H2-D1, H2-DMb2, H2-K1, H2-Ob, H2-T24, H2ac11, H2ac13, H2ac18, H2ac20, H2ac22, H2ac23, H2ac4, H2ac6,
H2ac7, H2ac8, H2ax, H2az1, H2az2, H2bc14, H2bc18, H2bc21, H2bc4, H2bc7, H2bc9, H3-3a, H3c1, H3c2, H4c1, H60b, H6pd, Hacd4, Hacl1, Haghl, Hal, Hap1, Haus3, Haus6, Haus8,
Havcr2, Hax1, Hbs1l, Hcar2, Hcfc1r1, Hck, Hcls1, Hcst, Hdac1, Hdac4, Hdac5, Hdc, Hdgf, Hdlbp, Heatr5a, Heatr9, Heg1, Helb, Helz2, Hemk1, Herc4, Herc6, Herpud1, Herpud2, Hes1,
Hexa, Hexim1, Hexim2, Hfe, Hgf, Hgsnat, Hhex, Hibch, Hif1a, Hikeshi, Hilpda, Hint3, Hip1, Hip1r, Hipk1, Hipk3, Hist1h2ap, Hivep2, Hjurp, Hk2, Hk3, Hltf, Hlx, Hmbox1, Hmbs,
Hmcn2, Hmg20b, Hmga1, Hmgb1, Hmgb2, Hmgcl, Hmgcr, Hmgn2, Hmgxb3, Hmox1, Hnrnpa1, Hnrnpa2b1, Hnrnpa3, Hnrnpc, Hnrnpdl, Hnrnpf, Hnrnph1, Hnrnph2, Hnrnph3, Hnrnpl, Hnrnpll, Hnrnpu, Hnrnpul1, Hnrnpul2, Homer3,
Homez, Hook2, Hoxa1, Hp, Hp1bp3, Hpcal1, Hpdl, Hpf1, Hpgds, Hpn, Hps6, Hpse, Hpx, Hrh1, Hscb, Hsd11b1, Hsd17b10, Hsd17b11, Hsd17b7, Hsd17b8, Hsf1, Hsf2bp, Hsp90aa1, Hsp90ab1, Hsp90b1,
Hspa13, Hspa14, Hspa1a, Hspa1b, Hspa1l, Hspa4, Hspa5, Hspa8, Hspa9, Hspb9, Hspbp1, Hspd1, Hspe1, Hsph1, Htra1, Htra2, Hyal2, Hyi, Hyls1, Hyou1, Iars1, Icam1, Id1, Id3, Id4,
Ide, Idh1, Idi1, Ids, Ier2, Ier3, Ier5, Ier5l, Iffo2, Ifi203, Ifi204, Ifi205, Ifi207, Ifi211, Ifi213, Ifi27, Ifi47, Ifih1, Ifitm2, Ifitm3, Ifitm6, Ifitm7, Ifnar1, Ifnar2, Ifnb1,
Ifngr1, Ifngr2, Ifrd1, Ifrd2, Ift140, Ift172, Ift20, Ift25, Ift38, Ift46, Ift56, Ift57, Ift74, Ift80, Igbp1, Igfbp4, Igfbp6, Ighmbp2, Ighv1-58, Igsf6, Igsf8, Ikbip, Ikbke, Ikbkg, Ikzf5,
Il10, Il10rb, Il12a, Il12b, Il13ra2, Il15ra, Il16, Il18rap, Il1b, Il1r1, Il1rl1, Il1rl2, Il1rn, Il21r, Il23a, Il31ra, Il3ra, Il4i1, Il4ra, Il6, Il6ra, Il6st, Il7, Ilkap, Ilrun,
Immp1l, Imp3, Inava, Ing2, Ing3, Ing4, Ing5, Inhca, Inip, Ino80, Ino80c, Ino80d, Inpp1, Inpp4a, Inpp4b, Inpp5a, Inpp5b, Inpp5f, Inpp5k, Insr, Insrr, Ints4, Ints5, Ints6, Ints6l,
Ipo4, Ipo7, Ipo8, Ippk, Iqcb1, Irak2, Irak3, Irf2, Irf2bp1, Irf2bp2, Irf2bpl, Irf5, Irgm1, Irgq, Isca1, Iscu, Isg20, Isg20l2, Ist1, Isy1, Itga1, Itga2b, Itga4, Itga5, Itgal,
Itgam, Itgb1bp2, Itgb2, Itgb3bp, Itgb5, Itgb8, Itih2, Itpkb, Itpr3, Itprid2, Itprip, Itpripl1, Itpripl2, Ivl, Izumo4, Jagn1, Jak1, Jak2, Jarid2, Jdp2, Jkamp, Jmjd1c, Jmjd6, Jmjd8, Josd1,
Josd2, Jpt1, Jun, Junb, Kat2b, Kat5, Kat6a, Kat6b, Kat7, Kat8, Katnb1, Katnip, Kbtbd2, Kbtbd3, Kbtbd4, Kbtbd7, Kbtbd8, Kcnab1, Kcnb1, Kcnk10, Kcnk13, Kcnk2, Kcnn4, Kcnq3, Kctd10,
Kctd11, Kctd12, Kctd13, Kctd15, Kctd2, Kctd20, Kctd5, Kdm1b, Kdm4d, Kdm5a, Kdm6a, Kdm6b, Kdm7a, Khdc4, Khk, Kif13a, Kif5c, Kifbp, Kifc1, Kifc2, Kifc5b, Kirrel1, Kitl, Kiz, Klf10,
Klf13, Klf3, Klf5, Klf7, Klhdc10, Klhdc3, Klhdc8b, Klhl12, Klhl17, Klhl20, Klhl21, Klhl22, Klhl25, Klhl33, Klhl6, Klhl7, Klk1b11, Klra17, Klra2, Klra5, Klrb1c, Kmt2a, Kmt2e, Kmt5a, Kmt5c,
Knl1, Kntc1, Kpna1, Kpna2, Kpnb1, Krr1, Krt23, Krt80, Ksr1, Kxd1, Ky, L3hypdh, Lair1, Lamc1, Lamc2, Lamp1, Lamtor2, Lamtor3, Lamtor4, Lamtor5, Laptm5, Large1, Large2, Larp1, Larp1b,
Larp7, Lars1, Las1l, Lat2, Lats2, Layn, Lbh, Lbhd1, Lce6a, Lck, Lclat1, Lcmt2, Lcn2, Lcor, Lcorl, Lcp1, Lcp2, Ldha, Ldhb, Ldlr, Letm2, Lgals1, Lgals3bp, Lgals9, Lgalsl,
Lhfpl2, Lhx1, Lhx2, Lias, Lif, Lig1, Lilra6, Lilrb4a, Lilrb4b, Limd2, Limk2, Lims1, Lin54, Lin7b, Lins1, Liph, Lipn, Litaf, Lix1, Lix1l, Llgl1, Llph, Lman1, Lman2, Lman2l,
Lmbr1l, Lmbrd1, Lmf2, Lmna, Lmo2, Lmo4, Lmod1, Lmtk3, Lnpep, Lonrf3, Lox, Lpar1, Lpar2, Lpar6, Lpcat2, Lpcat3, Lpin2, Lpl, Lpp, Lratd2, Lrch3, Lrch4, Lrg1, Lrif1, Lrig1,
Lrmda, Lrp1, Lrp11, Lrp2bp, Lrp4, Lrpap1, Lrrc10b, Lrrc14, Lrrc17, Lrrc40, Lrrc41, Lrrc42, Lrrc46, Lrrc61, Lrrc63, Lrrc66, Lrrc73, Lrrc74b, Lrrc8a, Lrrc8c, Lrrc8d, Lrrfip1, Lrrfip2, Lrrk1, Lrsam1,
Lsg1, Lsm4, Lsp1, Lsr, Lst1, Lta4h, Ltbr, Ltf, Ltv1, Luc7l, Luc7l2, Ly6a, Ly6i, Ly96, Lyn, Lyrm1, Lyrm9, Lysmd1, Lyst, Lyz2, Lyzl6, Lztfl1, Lztr1, Lzts1, M6pr,
Mab21l3, Macir, Mad2l1, Mad2l1bp, Mad2l2, Maf, Maff, Mafg, Mafk, Maged2, Mageh1, Magi2, Magoh, Maip1, Malt1, Mamdc4, Maml1, Maml2, Man1a, Man1b1, Man2c1, Manba, Manbal, Manea, Map2k6,
Map3k19, Map3k2, Map3k3, Map3k4, Map3k7, Map3k8, Map4, Map4k1, Map4k2, Map4k4, Mapk14, Mapk6, Mapk7, Mapkap1, Mapkapk2, Mapkapk3, Mapt, Marchf1, Marchf10, Marchf7, Marcks, Marf1, Mars1, Marveld1, Maskbp3,
Mast2, Mast3, Matr3, Mbd5, Mbd6, Mbnl1, Mbnl2, Mboat7, Mbtd1, Mbtps2, Mccc1, Mcee, Mcemp1, Mcf2l, Mcl1, Mcm3, Mcm3ap, Mcph1, Mcrs1, Mctp1, Mcub, Mcur1, Mdc1, Mdfic, Mdh2,
Mdm2, Mdm4, Mdp1, Mea1, Mecom, Med11, Med13, Med14, Med16, Med21, Med24, Med6, Med7, Med8, Medag, Mef2a, Mef2c, Mefv, Megf8, Megf9, Meis1, Meis2, Melk, Mepce, Mesd,
Met, Metrn, Mettl18, Mettl2, Mettl23, Mettl25, Mettl25b, Mettl26, Mettl3, Mettl4, Mex3a, Mfap1a, Mfap1b, Mfap3, Mfge8, Mfsd11, Mfsd12, Mfsd2a, Mfsd8, Mgat1, Mgat4a, Mgat4b, Mgl2, Mgmt, Mgst1,
Mgst2, Mia2, Mib2, Mical2, Micu1, Mid1, Mideas, Midn, Mien1, Miip, Milr1, Mindy1, Mis18a, Mis18bp1, Misfa, Mitd1, Mix23, Mki67, Mkln1, Mknk2, Mks1, Mlh3, Mlip, Mllt11, Mlxip
